Organism: Rattus norvegicus
Source: Gene Ontology annotations
Aspect: biological process
Evidence codes: IBA biological aspect of ancestor; IDA direct assay; IEA electronic annotation; IEP expression pattern; ISO sequence orthology; ISS sequence or structural similarity; TAS traceable author statement

Genes annotated directly (37):
- Casq1 (calsequestrin 1): involved in, IEP PMID:8600158
- Cdk5 (cyclin-dependent kinase 5): acts upstream of or within, ISO | involved in, TAS PMID:11276227; IEP PMID:15208659; IEA
- Ckmt1 (creatine kinase, mitochondrial 1): involved in, IEP PMID:8086475; IEA
- Ckmt2 (creatine kinase, mitochondrial 2): involved in, IEP PMID:8086475; IEA
- Csf1r (colony stimulating factor 1 receptor): involved in, IEP PMID:1389227
- Ctsb (cathepsin B): involved in, IEP PMID:16497156
- Dcn (decorin): involved in, IEP PMID:17679144
- Dmd (dystrophin): acts upstream of or within, ISO | involved in, IBA
- Erbb2 (erb-b2 receptor tyrosine kinase 2): involved in, IEP PMID:8846777
- Erbb3 (erb-b2 receptor tyrosine kinase 3): involved in, IEP PMID:8846777
- Foxp2 (forkhead box P2): acts upstream of or within, ISO | involved in, IBA
- H19 (H19 imprinted maternally expressed transcript): involved in, IEP PMID:7838525
- Hspa8 (heat shock protein family A (Hsp70) member 8): involved in, IEP PMID:12909603
- Itga7 (integrin subunit alpha 7): involved in, IEP PMID:1315319
- Kcnab1 (potassium voltage-gated channel subfamily A regulatory beta subunit 1): involved in, IEP PMID:12652645
- Ldha (lactate dehydrogenase A): involved in, IDA PMID:6849973
- LOC102551071 (myosin light polypeptide 6-like): involved in, TAS PMID:2304459
- Mos (MOS proto-oncogene, serine/threonine kinase): involved in, IEP PMID:8395677
- Mstn (myostatin): involved in, IBA
- Myl11 (myosin light chain 11): involved in, IEP PMID:6179945; ISS; IBA; ISO
- Myl3 (myosin light chain 3): involved in, IEP PMID:2717409
- Myl6 (myosin light chain 6): involved in, TAS PMID:2304459
- Myl6l2 (myosin light chain 6 like 2): involved in, TAS PMID:2304459
- Myod1 (myogenic differentiation 1): acts upstream of or within, ISO | involved in, ISS PMID:14762206
- Myoz1 (myozenin 1): involved in, IBA; IEA; ISO
- Myoz2 (myozenin 2): involved in, IBA; IEA; ISO
- Ncor1 (nuclear receptor co-repressor 1): involved in, IEP PMID:9839950
- Neurl1 (neuralized E3 ubiquitin protein ligase 1): involved in, IEP PMID:12213446
- Popdc1 (popeye domain cAMP effector 1): involved in, ISS; ISO
- Rcan1 (regulator of calcineurin 1): involved in, IEP PMID:15219871; IEA
- Rtl1 (retrotransposon-like 1): acts upstream of or within, ISO | involved in, IBA; ISO
- Rxrg (retinoid X receptor gamma): involved in, IEP PMID:9389449
- Sgce (sarcoglycan, epsilon): involved in, IEP PMID:14625080
- Six1 (SIX homeobox 1): acts upstream of or within, ISO | involved in, IEA; ISO
- Six4 (SIX homeobox 4): acts upstream of or within, ISO | involved in, ISO
- Tgfb2 (transforming growth factor, beta 2): involved in, IEP PMID:16439574
- Zbtb18 (zinc finger and BTB domain containing 18): involved in, ISS; ISO

Genes annotated directly: acts upstream of or within, ISO (37):
Abcc9 Arrdc2 Asnsd1 Cacna1s Cav1 Col19a1 Col6a1 Eln Ep300 Ero1a Fkrp Flnb Foxp1 Gpcpd1 Hlx Hoxd10 Hoxd9 Hsd17b1 Mapk14 Mbnl1 Mef2c Meox2 Met Mettl21c Mettl8
Myf5 Myf6 Myog Nf1 Nr2f2 Pax7 Pitx2 Rhoa Selenon Srpk3 Vamp5 Vgll2

Genes annotated directly: involved in, ISO (8):
Cfl2, Nfix, Nphs1, Plec, Sin3b, Skil, Svil, Vps54

Genes annotated directly: involved in, IEA; ISO (4):
- Vrk3 (VRK serine/threonine kinase 3)
- Cflar (CASP8 and FADD-like apoptosis regulator)
- Myh14 (myosin heavy chain 14)
- Ccnt2 (cyclin T2)

Further genes annotated to more specific terms (90):
- Nr4a1 (nuclear receptor subfamily 4, group A, member 1)
- Eomes (eomesodermin)
- Ppif (peptidylprolyl isomerase F)
- Wnt10b (Wnt family member 10B)
- Klhl40 (kelch-like family member 40)
- Ppp3cb (protein phosphatase 3 catalytic subunit beta)
- Pax5 (paired box 5)
- Dmrta2 (DMRT-like family A2)
- Lmod3 (leiomodin 3)
- Crhr2 (corticotropin releasing hormone receptor 2)
- Notch1 (notch receptor 1)
- Spg11 (SPG11 vesicle trafficking associated, spatacsin)
- Egr1 (early growth response 1)
- Ryr1 (ryanodine receptor 1)
- Lemd3 (LEM domain containing 3)
- Sox11 (SRY-box transcription factor 11)
- B4galnt2 (beta-1,4-N-acetyl-galactosaminyl transferase 2)
- Ark2n (arkadia (RNF111) N-terminal like PKA signaling regulator 2N)
- Xk (X-linked Kx blood group antigen, Kell and VPS13A binding protein)
- Btg2 (BTG anti-proliferation factor 2)
- Heyl (hes-related family bHLH transcription factor with YRPW motif-like)
- Smyd1 (SET and MYND domain containing 1)
- Hlf (HLF transcription factor, PAR bZIP family member)
- Msc (musculin)
- Vax1 (ventral anterior homeobox 1)
- Ski (Ski proto-oncogene)
- Pmp22 (peripheral myelin protein 22)
- Snw1 (SNW domain containing 1)
- Chrnd (cholinergic receptor nicotinic delta subunit)
- Nfatc3 (nuclear factor of activated T-cells 3)
- Mylk2 (myosin light chain kinase 2)
- Maff (MAF bZIP transcription factor F)
- Stac3 (SH3 and cysteine rich domain 3)
- Cited2 (Cbp/p300 interacting transactivator with ED-rich tail 2)
- Hmg20b (high mobility group 20 B)
- Ankrd1 (ankyrin repeat domain 1)
- Klhl41 (kelch-like family member 41)
- Kel (Kell metallo-endopeptidase (Kell blood group))
- Ankrd2 (ankyrin repeat domain 2)
- Myh15 (myosin, heavy chain 15)
- Dll1 (delta like canonical Notch ligand 1)
- Egr2 (early growth response 2)
- Mef2d (myocyte enhancer factor 2D)
- Cntnap1 (contactin associated protein 1)
- Fktn (fukutin)
- Smo (smoothened, frizzled class receptor)
- Cops2 (COP9 signalosome subunit 2)
- Chrna1 (cholinergic receptor nicotinic alpha 1 subunit)
- Scx (scleraxis bHLH transcription factor)
- Myom2 (myomesin 2)
- Myom1 (myomesin 1)
- Myorg (myogenesis regulating glycosidase)
- Cav2 (caveolin 2)
- Med20 (mediator complex subunit 20)
- Acta1
- Myc (MYC proto-oncogene, bHLH transcription factor)
- Cntnap2 (contactin associated protein 2)
- Sox8 (SRY-box transcription factor 8)
- Large1 (LARGE xylosyl- and glucuronyltransferase 1)
- Lemd2 (LEM domain nuclear envelope protein 2)
- Atf3 (activating transcription factor 3)
- P2rx2 (purinergic receptor P2X 2)
- Bcl9 (BCL9, transcription coactivator)
- Homer1 (homer scaffold protein 1)
- P2rx5 (purinergic receptor P2X 5)
- Ppp3ca (protein phosphatase 3 catalytic subunit alpha)
- Ankrd33 (ankyrin repeat domain 33)
- Zfp689 (zinc finger protein 689)
- Fos (Fos proto-oncogene, AP-1 transcription factor subunit)
- Emd (emerin)
- Foxn2 (forkhead box N2)
- Foxl2 (forkhead box L2)
- Megf10 (multiple EGF-like domains 10)
- Sap30 (Sin3A associated protein 30)
- Asb2 (ankyrin repeat and SOCS box-containing 2)
- Hivep3 (HIVEP zinc finger 3)
- Pitx1 (paired-like homeodomain 1)
- Bcl9l (BCL9 like)
- Tcf21 (transcription factor 21)
- Cdon (cell adhesion associated, oncogene regulated)
- Klf5 (KLF transcription factor 5)
- Eef2 (eukaryotic translation elongation factor 2)
- Wnt3a (Wnt family member 3A)
- Dner (delta/notch-like EGF repeat containing)
- Phox2b (paired-like homeobox 2b)
- Gtf3c5 (general transcription factor IIIC subunit 5)
- Ngfr (nerve growth factor receptor)
- Gpx1 (glutathione peroxidase 1)
- Bin3 (bridging integrator 3)
- Rb1 (RB transcriptional corepressor 1)

GO term: skeletal muscle tissue development
The developmental sequence of events leading to the formation of adult skeletal muscle tissue. The main events are: the fusion of myoblasts to form myotubes that increase in size by further fusion to them of myoblasts, the formation of myofibrils within their cytoplasm and the establishment of functional neuromuscular junctions with motor neurons. At this stage they can be regarded as mature muscle fibers.
Identifier: GO:0007519
Parent terms: is a striated muscle tissue development; part of skeletal muscle organ development
Child terms with annotated genes: extraocular skeletal muscle development (6); branchiomeric skeletal muscle development (3); skeletal muscle cell differentiation (66); skeletal muscle tissue growth (7); skeletal muscle fiber development (33)
